Organism: Homo sapiens
Source: ChEA3 tissue library, brain
Content: genes co-expressed with the factor in samples of this tissue

Co-expressed genes (300):
HNRNPM, YBX1, AC010970.2, FUS, NOP53, ILF3, RPS2, RPL28, SRRM2, CTB-63M22.1, RPL11, RPL10A, RPL24, RPL7A, KHSRP, RPS17, MARCKSL1, HNRNPUL1, NUCLEOLIN, NACA, RPS21, UBE2I, RANBP1, RPL22, IGF2BP1,
PCBP1, PTBP1, LMNB1, RPS16, TCF3, SMARCD1, PTMS, RPL12, RPL36, H1-10, RPSA, HNRNPA3, RPL35, ANP32B, ATXN2L, FAU, TKT, RPS24, RPL13, CFL1, AC016739.2, PABPN1, HNRNPD, RPS26, RPL6,
MTA1, RPS13, PABPC1, IGDCC3, RPL17, HMGN1, RPL18, SMARCA4, EEF2, FBL, DTX4, RPL32, RPL26, AC018738.2, RPS12, RPL14, SLC25A6, HES4, RPL38, RP11-452G18.2, PCBP2, SF1, HNRNPAB, RPLP2, EWSR1,
TTYH1, RABL6, MEX3A, AC090498.1, LOC102724594, RP11-621K7.1, PRMT1, RPS23, UBE2S, SNRPA, PTMA, LSM4, COX5A, RP11-864N7.2, RPS20, ATF4, RALY, PHB2, CBX1, RAD9A, RPL19, TSPAN18, RP11-36C20.1, IDH2, TMA7,
EIF4A1, NR2F1, LMNB2, H2AX, ZNF90, RPL37, FAM110A, RPS8, CENPV, MIDN, MACROH2A2, RGMA, CHD4, RPL23, NDUFAF8, RPS10, RPL31, RPL27, AC006386.1, AC012005.1, SLC25A3, RPS7, RPS15, RPS12P5, PPDPF,
GNB2, MZT2B, ANP32A, RPL23AP42, METRN, SERBP1, KHDRBS1, SNRPF, RP11-314A20.1, SOX2, RPS6, ATP5F1AP2, RPL37A, FOXP4, AC107983.4, RPS29, SRSF9, NDUFC2-KCTD14, H3-3A, NES, MIF, RPL30, GADD45GIP1, SOX3, AC000089.3,
FGFBP3, MSI1, C1QBP, FASN, BTF3, SF3A1, RP11-254G11.1, RPL35A, SF3B2, PDAP1, NR2F2, YIPF2, FSCN1, RPS28P7, AP3D1, RPL4, ANKRD19P, NME4, WIZ, PCDH8, RCOR2, RPL13A, CIMIP2A, RPL36AL, MDK,
PARP1, RPL27A, RMND5B, RCN1, NACA2, RP11-691N7.6, NACA4P, HMGA1, RPL10, RPS25, TYMS, PPP4C, RPS28, BRD2, RPS27, RPL23AP17, NME2, PDCD5, UBA52, TUFM, CRABP2, HCFC1, RPL12P38, TNRC18, RPS9,
HES5, SCRIB, ZFP36L1, EIF3CL, IRX3, PTMAP2, RPS4X, MLLT1, NDUFS6, PCGF2, NPPC, PBX2, HIC2, ZNF219, RP3-476K8.4, U2AF2, SERF2, RPL8, IRX2, SRM, PRELID1, MAMDC4, URM1, RPLP0P2, POLR2E,
STAB1, ZNF428, SELENOH, PGP, GATC, RP11-290O12.1, OAZ1, GNAI2, REPIN1, RP11-475C16.1, POLR2L, NSD2, LIMK2, PIGL, CTD-2248H3.1, CYC1, SF3B4, HNRNPH3, AC079834.1, BRICD5, MKNK2, HNRNPU, ISYNA1, SFPQ, H2AC18,
RPS19, CDT1, H3C12, DEK, HS6ST1, PLEKHO1, VCP, UBTF, ALPL, CCNK, CDC34, PRPF19, GTF3C1, SNRPB, EIF3K, DUT, EIF3F, VAV2, EFNB1, SZRD1, HINT1, MACROH2A1, ATP5F1E, RP11-302I18.1, RPS18,
EIF5A, ECI1, RPS4XP22, BRD4, DPYSL5, RARRES2, TAF10, LENG1, RPL23A, RPL6P25, ODC1, CENPH, GOLGA2P7, COX7C, RPL5P3, CSNK1G2, CTD-2287O16.1, PIP4P1, POU3F2, RPS5, GLRX5, RNF126, RP4-765C7.2, NCK2, MCRIP1

Transcription factor: SAFB (scaffold attachment factor B)
